Organism: Homo sapiens
Source: ScType database
Tissue: Hippocampus

Expressed markers (17):
SLC6A1 CNTNAP3 DLX1 SST ALK CNTNAP4 GAD1 GAD2 DLX6OS1 SV2C CORT PVALB LHX6 KCNMB2 DLX1AS SLC32A1 COL19A1

Cell type: GABA, Hippocampus
